Organism: Homo sapiens
Source: Harmonizome dataset GO Biological Process Annotations 2015
Set type: biological process

Genes (418):
AAAS, ABCA2, ABL1, ACAA2, ACSL3, ADCYAP1R1, ADIPOQ, ADORA2B, ADORA3, AGTR2, AKAP6, AKT1, AKT2, ANGPT1, ANK2, ANK3, ANP32B, APC2, APOD, ATG5, ATP1A2, ATP5IF1, AXIN1, AXIN2, B3GAT3,
BAD, BAK1, BAMBI, BARD1, BAX, BCAS3, BCL2, BCL2L11, BCL3, BDKRB1, BET1L, BID, BMF, BMP4, BMP7, BMPR1A, BST2, C1QTNF3, C2CD5, CABP1, CACNA1C, CAMK1, CAMK2D, CAMK4, CAPN10,
CAPN3, CASP8, CASQ1, CASQ2, CAV1, CCDC22, CCL19, CD19, CD27, CD300A, CD36, CDC42, CDC50A, CDC50B, CDH1, CDK1, CDK5, CDK5R1, CDKN1A, CEMIP, CEP131, CEP290, CHERP, CHP1, CHP2,
CHRM1, CIB1, CLIC2, CNST, CORO1A, CRHR1, CRYAB, CSF3, CSK, CXCL10, CXCL11, CXCL9, CYBA, CYLD, DAB2, DAB2IP, DACT1, DACT3, DHRS7C, DIAPH1, DMAP1, DMD, DMTN, DNAJC13, DNAJC27,
DRD1, DYNLL1, DYNLL2, DYRK2, E2F1, ECT2, EDA, EDAR, EDNRA, EGF, EGFR, EHD1, EHD2, EMD, EPO, ERBB4, F2, F2R, F2RL3, FAF1, FAM89B, FBXW11, FCER1A, FCER1G, FCRL5,
FER, FERRY3, FES, FGR, FIS1, FKBP1A, FKBP1B, FLNA, FOXF1, FZD1, FZD7, G3BP2, GAB2, GAS1, GAS6, GCC2, GDI1, GLI3, GNAQ, GOPC, GPER1, GREM1, GSK3A, GSK3B, GSTM2,
GSTO1, GZMB, HAP1, HAX1, HDAC3, HMOX1, HRC, HSP90AB1, HYAL2, ICE1, IER3, IFI27, IGF1, IL10, IL12B, IL13, IL18, IL18R1, IL1B, IL23A, IL6, INPP4B, INPP5K, INSIG1, IPO5,
ITGB1BP1, IWS1, JAK2, JUP, KANK1, KCNE1, KHDRBS1, KPNA1, LACRT, LAMP1, LCP1, LEP, LITAF, LRRK2, LYN, LYPLA1, LYPLAL1, MAP1B, MAP2K1, MAP2K2, MAPK1, MAPK14, MAPK3, MAPK7, MAPK8,
MAPT, MAVS, MBTPS1, MDFI, MDFIC, MDM2, MED1, MFF, MIEF1, MIEF2, MLC1, MPV17L, MS4A2, MTCL1, MTMR2, MTOR, MUL1, MX2, MXI1, MYBPC3, MYLK2, MYO1C, NCBP2, NDEL1, NEDD4,
NEFH, NF1, NFKBIA, NFKBIE, NFKBIL1, NGF, NLRP12, NLRP3, NMT1, NODAL, NOS1, NPSR1, NUDT4, NUP153, OAZ1, OAZ2, OGA, OGG1, P2RX2, P2RX3, P2RX4, P2RX5, P2RX7, PARK7, PARL,
PARP1, PARP10, PBLD, PCM1, PCNT, PDCD5, PDE2A, PDE4D, PDPK1, PDZK1, PIK3R1, PIK3R2, PINK1, PKD1, PKD2, PKDCC, PKIA, PKIG, PLA2G1B, PLCG1, PLK3, PLN, PMAIP1, PML, PPM1A,
PPM1B, PPP1R12A, PPP3CA, PPP3CB, PPP3CC, PPP3R1, PRDX1, PRKACA, PRKN, PSMD10, PTGS2, PTK2B, PTPN1, PTPN11, PTPN14, PTPN23, PTPN6, RAB11B, RAB21, RAB23, RAB29, RAB33B, RABGEF1, RANGAP1, RAPGEF3,
RBCK1, RBM22, RBM4, RBPMS, REEP1, REEP2, REEP6, RHOA, RIGI, RINT1, RNF139, RYR2, SAR1A, SCFD1, SCP2, SEC16B, SEC24B, SEMA5A, SETD2, SFN, SFRP2, SFRP5, SH3TC2, SHH, SIRT1,
SLC25A5, SLC35F6, SLC51B, SLC8A1, SLC9A1, SMAD3, SMAD4, SMO, SNAI2, SNAPIN, SNCA, SNX12, SNX3, SNX4, SNX6, SORL1, SOX4, SP100, SPHK1, SRC, SREBF1, SRI, STING1, STX18, STXBP2,
SUFU, SUPT6H, SYK, TACC3, TBC1D10C, TBC1D20, TCAF1, TCAF2, TCF7L2, TEK, TENM1, TFDP1, TGFB1, TGFB3, TGFBR1, THOC5, THRA, THY1, TLR2, TLR3, TLR4, TLR7, TLR9, TMEM102, TNF,
TNFRSF1A, TNFSF14, TNNC1, TONSL, TP53, TPR, TRDN, TRIM15, TRIM28, TRIP6, TRPC1, TRPC3, TXN, UACA, UBASH3B, UBR5, UHMK1, UNC13D, USE1, USP17L2, VAMP2, VAMP3, VAMP4, VAMP7, VAMP8,
VPS35, WNT3A, WWC1, WWTR1, XCL1, XPO1, XPO4, YIPF5, YWHAB, YWHAE, YWHAG, YWHAH, YWHAQ, YWHAZ, ZC3H3, ZIC1, ZNF205, ZPR1

Set: regulation of intracellular transport
Any process that modulates the frequency, rate or extent of the directed movement of substances within cells. (Gene Ontology, GO_0032386)
Link: http://amigo.geneontology.org/amigo/term/GO:0032386
